microRNA set: glyceraldehyde oxidoreductase activity (GO:0043795)
Species: Homo sapiens
Database: miEAA, GO Annotations indirect mature

microRNAs (3):
- hsa-miR-1226-3p
- hsa-miR-34a-5p
- hsa-miR-342-5p
